Organism: Mus musculus
Source: miEAA, miRTarBase mature

microRNAs (7):
mmu-miR-3078-5p mmu-miR-3097-5p mmu-miR-466d-5p mmu-miR-466i-5p mmu-miR-466k mmu-miR-466l-5p mmu-miR-742-3p

microRNA set: Slc8a3
